Organism: Gallus gallus
Source: Gene Ontology annotations
Aspect: molecular function
Evidence codes: IBA biological aspect of ancestor; IEA electronic annotation

Genes annotated directly (3):
- PADI1: enables, IEA
- PADI2: enables, IEA
- PADI3: enables, IEA; IBA

GO term: protein-arginine deiminase activity
Catalysis of the reaction: H2O + L-arginyl-[protein] = L-citrullyl-[protein] + NH4+, resulting in citrullination of the target protein. This reaction is calcium-dependent.
Identifier: GO:0004668
Parent terms: is a hydrolase activity, acting on carbon-nitrogen (but not peptide) bonds, in linear amidines
